CUT catabolic process
Sus scrofa, Gene Ontology annotations

The chemical reactions and pathways resulting in the breakdown of cryptic unstable transcripts (CUTs).

Identifier: GO:0071034
Synonyms: cryptic unstable transcript catabolic process
Parent terms: is a RNA catabolic process
Child terms with annotated genes: nuclear polyadenylation-dependent CUT catabolic process (1)
Aspect: biological process
Evidence codes: IBA biological aspect of ancestor; IEA electronic annotation

Genes annotated directly (3):
- EXOSC2 (exosome component 2): involved in, IBA
- EXOSC3 (exosome component 3): involved in, IBA; IEA
- DIS3 (DIS3 homolog, exosome endoribonuclease and 3'-5' exoribonuclease): involved in, IEA

Further genes annotated to more specific terms (1):
ZCCHC7
